microRNA set: late endosome to lysosome transport (GO:1902774)
Species: Homo sapiens
Database: miEAA, GO Annotations indirect mature

microRNAs (343):
hsa-miR-1343-5p hsa-miR-4634 hsa-miR-4291 hsa-miR-2467-3p hsa-miR-6893-5p hsa-miR-4477a hsa-miR-8085 hsa-miR-3122 hsa-miR-16-5p hsa-miR-4478 hsa-miR-6778-5p hsa-miR-5088-5p hsa-miR-4525 hsa-miR-6878-5p hsa-miR-665 hsa-miR-6888-5p hsa-miR-106b-3p hsa-miR-539-5p hsa-miR-93-5p hsa-miR-4721 hsa-miR-6737-5p hsa-miR-302e hsa-miR-555 hsa-miR-1275 hsa-miR-6765-3p
hsa-miR-6788-5p hsa-miR-10b-5p hsa-miR-7704 hsa-miR-3182 hsa-miR-4665-5p hsa-miR-211-3p hsa-miR-3613-3p hsa-miR-7155-5p hsa-miR-6740-3p hsa-miR-302f hsa-miR-934 hsa-miR-3913-5p hsa-miR-1243 hsa-miR-1273h-5p hsa-miR-6766-5p hsa-miR-548s hsa-miR-7111-5p hsa-miR-3912-5p hsa-miR-5589-3p hsa-miR-195-5p hsa-miR-3689a-3p hsa-miR-6780a-5p hsa-miR-152-3p hsa-let-7e-5p hsa-miR-7847-3p
hsa-miR-10a-5p hsa-miR-5587-5p hsa-miR-3926 hsa-miR-3973 hsa-miR-6500-3p hsa-miR-30b-5p hsa-miR-548j-3p hsa-miR-106a-5p hsa-miR-497-5p hsa-miR-372-3p hsa-miR-6880-5p hsa-miR-628-5p hsa-miR-1233-3p hsa-miR-519d-3p hsa-miR-5004-5p hsa-miR-6736-3p hsa-miR-378f hsa-miR-505-5p hsa-miR-622 hsa-miR-30e-5p hsa-miR-6732-3p hsa-miR-6499-3p hsa-miR-6787-3p hsa-miR-545-3p hsa-miR-125b-5p
hsa-miR-3662 hsa-miR-3120-5p hsa-miR-383-3p hsa-miR-583 hsa-miR-9500 hsa-miR-541-3p hsa-miR-378e hsa-miR-378a-3p hsa-miR-6134 hsa-miR-6825-5p hsa-miR-3175 hsa-miR-15a-5p hsa-miR-4756-3p hsa-miR-30c-5p hsa-miR-1323 hsa-miR-9-5p hsa-miR-548ah-3p hsa-miR-6884-5p hsa-miR-4698 hsa-miR-30c-2-3p hsa-miR-3678-3p hsa-miR-1256 hsa-miR-6754-5p hsa-miR-615-3p hsa-miR-3924
hsa-miR-371b-5p hsa-miR-1292-3p hsa-miR-493-5p hsa-miR-141-5p hsa-miR-373-3p hsa-miR-148b-3p hsa-miR-138-5p hsa-miR-4303 hsa-miR-92a-2-5p hsa-miR-4659b-3p hsa-miR-548ae-3p hsa-miR-4519 hsa-miR-4795-5p hsa-miR-29b-1-5p hsa-miR-500b-3p hsa-miR-5698 hsa-miR-940 hsa-miR-659-3p hsa-miR-4714-3p hsa-miR-129-5p hsa-miR-17-5p hsa-miR-4270 hsa-miR-4664-5p hsa-miR-181c-5p hsa-miR-520d-3p
hsa-miR-6760-3p hsa-miR-133a-3p hsa-miR-1228-5p hsa-miR-887-5p hsa-miR-512-3p hsa-miR-6818-3p hsa-miR-340-5p hsa-miR-3646 hsa-miR-4306 hsa-miR-4693-3p hsa-miR-302b-3p hsa-miR-1251-3p hsa-miR-3614-5p hsa-miR-5196-5p hsa-miR-3689b-3p hsa-miR-124-3p hsa-miR-634 hsa-miR-3619-5p hsa-miR-6851-5p hsa-miR-7160-5p hsa-miR-4644 hsa-miR-6785-5p hsa-miR-4463 hsa-miR-6751-3p hsa-miR-4458
hsa-miR-378d hsa-miR-520b-3p hsa-miR-378b hsa-miR-34c-3p hsa-miR-520g-3p hsa-miR-20a-5p hsa-miR-4684-5p hsa-miR-6131 hsa-miR-1197 hsa-miR-155-5p hsa-miR-4645-3p hsa-miR-4779 hsa-miR-6511a-3p hsa-miR-520e-3p hsa-miR-133b hsa-miR-6847-5p hsa-miR-3622a-3p hsa-miR-186-5p hsa-miR-500a-3p hsa-miR-3622b-3p hsa-miR-3150a-3p hsa-let-7g-5p hsa-miR-521 hsa-miR-7854-3p hsa-let-7c-5p
hsa-miR-30c-1-3p hsa-let-7b-5p hsa-miR-183-5p hsa-miR-652-3p hsa-miR-4437 hsa-miR-29b-2-5p hsa-miR-34b-3p hsa-miR-4723-5p hsa-miR-3661 hsa-miR-4795-3p hsa-miR-1199-5p hsa-miR-1537-3p hsa-miR-548x-3p hsa-miR-4526 hsa-miR-378c hsa-miR-342-5p hsa-miR-3916 hsa-miR-5195-3p hsa-miR-30b-3p hsa-miR-455-3p hsa-miR-3654 hsa-miR-3660 hsa-miR-20b-5p hsa-miR-3914 hsa-miR-761
hsa-miR-302c-3p hsa-miR-888-5p hsa-miR-6812-5p hsa-miR-4271 hsa-miR-1233-5p hsa-miR-4441 hsa-miR-5586-3p hsa-miR-214-3p hsa-miR-302a-3p hsa-miR-339-5p hsa-miR-1-3p hsa-miR-126-5p hsa-miR-4649-3p hsa-miR-6731-5p hsa-let-7d-5p hsa-miR-4311 hsa-miR-5582-3p hsa-miR-181b-5p hsa-miR-4472 hsa-miR-591 hsa-miR-3689d hsa-miR-7162-3p hsa-miR-616-5p hsa-miR-4697-3p hsa-miR-4728-5p
hsa-let-7i-5p hsa-miR-15b-5p hsa-miR-6779-5p hsa-miR-1247-3p hsa-miR-6888-3p hsa-miR-30a-5p hsa-miR-4421 hsa-miR-6883-5p hsa-miR-422a hsa-miR-197-3p hsa-miR-4659a-3p hsa-miR-432-5p hsa-miR-3618 hsa-miR-4452 hsa-miR-4433a-3p hsa-miR-6516-5p hsa-miR-378h hsa-miR-4695-3p hsa-miR-6511b-3p hsa-miR-548am-3p hsa-miR-6513-5p hsa-miR-5702 hsa-miR-181d-5p hsa-miR-26b-5p hsa-miR-6780b-5p
hsa-miR-4747-5p hsa-miR-450a-1-3p hsa-miR-4468 hsa-miR-544b hsa-miR-548aj-3p hsa-miR-7850-5p hsa-miR-4722-5p hsa-miR-4655-5p hsa-miR-6747-5p hsa-miR-625-5p hsa-miR-1276 hsa-miR-3125 hsa-miR-8064 hsa-miR-148a-3p hsa-miR-890 hsa-miR-6819-5p hsa-miR-16-1-3p hsa-miR-6838-5p hsa-miR-654-5p hsa-miR-6808-5p hsa-miR-183-3p hsa-miR-526b-3p hsa-miR-6086 hsa-miR-593-3p hsa-miR-520a-3p
hsa-miR-181a-5p hsa-miR-548aq-3p hsa-let-7a-5p hsa-miR-3928-3p hsa-miR-3065-3p hsa-miR-425-5p hsa-miR-7106-5p hsa-let-7f-5p hsa-miR-3180-5p hsa-miR-939-5p hsa-miR-3929 hsa-miR-485-5p hsa-miR-631 hsa-miR-145-5p hsa-miR-4262 hsa-miR-4651 hsa-miR-6502-3p hsa-miR-3617-3p hsa-miR-5010-5p hsa-miR-185-5p hsa-miR-3909 hsa-miR-151a-5p hsa-miR-7152-5p hsa-miR-4714-5p hsa-miR-149-3p
hsa-miR-31-3p hsa-miR-6870-5p hsa-miR-4447 hsa-miR-4786-5p hsa-miR-484 hsa-miR-6859-5p hsa-miR-106b-5p hsa-miR-133a-5p hsa-miR-491-5p hsa-miR-4778-3p hsa-miR-3190-5p hsa-miR-335-5p hsa-miR-3606-5p hsa-miR-6895-3p hsa-miR-142-3p hsa-miR-520c-3p hsa-miR-7977 hsa-miR-219b-3p hsa-miR-4500 hsa-miR-6849-3p hsa-miR-151b hsa-miR-98-5p hsa-miR-1225-3p hsa-miR-6748-3p hsa-miR-548o-3p
hsa-miR-6799-5p hsa-miR-6763-5p hsa-miR-5699-3p hsa-miR-608 hsa-miR-202-3p hsa-miR-223-3p hsa-miR-4768-3p hsa-miR-378i hsa-miR-373-5p hsa-miR-4725-3p hsa-miR-302d-3p hsa-miR-30d-5p hsa-miR-520h hsa-miR-377-5p hsa-miR-424-5p hsa-miR-3689c hsa-miR-6756-5p hsa-miR-1827
